# PMC9528698-NIHMS1835045-supplement-Supp Table 21 1.Xlsx-Control TTN-Gene TTN

Organism: Homo sapiens
Source: Enrichr library Rummagene kinases
Set type: gene sets mined from supplementary tables of open-access papers
Resource: https://rummagene.com/

Genes (342):
A4GALT ACE2 ACKR3 ACSL4 ACTA2 ACTB ACTG1 ACTN1 ACVRL1 ADA ADAM12 ADAMTS12 ADAMTS14 ADAMTS19 ADAMTS2 ADAMTS4 ADAMTSL2 ADM AFAP1 AIM2 ALDH1A3 ANGPTL1 ANGPTL2 ANKH ANKRD33B
APLNR ARHGAP28 ARHGEF3 ASS1 BAHCC1 BBOX1 BCL3 BGN BHLHE40 BMP8A BMP8B C3 CA11 CA13 CA2 CAMK2G CAPN5 CATSPERB CCDC34 CCL11 CCL13 CCL2 CCL8 CCN1 CCN4
CD82 CDA CDC7 CDK18 CDON CEMIP CFD CHRDL2 CHST11 CHST15 CHSY1 CIITA CILP CLEC12A CLIP2 CMIP CNTNAP2 COL19A1 COL1A1 COL27A1 COL5A1 COL6A1 COL6A2 CSF1 CSF1R
CSMD2 CTSC CXCL1 CXCL12 CXCL2 CXCL3 DAB2IP DACT1 DDX21 DEF6 DGKI DIAPH3 DLGAP1 DLK1 DOCK2 DOCK8 DRAM1 DTX1 EDNRB EFEMP1 EGR1 EGR3 EHD1 EHD2 EMILIN1
ENG ENPP1 EPHA6 EPHB2 EPS8L2 ERG ETS1 EVA1A FAIM2 FAM131A FAM163A FBLIM1 FGF10 FGF18 FGF7 FKBP14 FLNB FMNL1 FOS FOSB FST GEM GFPT2 GNAO1 GPRC5A
GPS2 GRAMD4 GSE1 GUCY1A1 HAS2 HDAC1 HES1 HGF HIC1 HIVEP3 HRH1 HSPA13 ID2 IGDCC4 IGFBP4 IL15 IL34 IL6 INSRR INSYN2B IRAK2 ISG20 JUNB KAZN KCND3
KCNE4 KCNQ1 KDELR1 KDM6B KIAA1217 KIAA1671 KLF10 LAMA4 LCP2 LDHA LDLR LGALS1 LIF LIMK1 LIPG LITAF LMAN1 LMNA LOXL2 LOXL3 LRP4 LSAMP LYVE1 LZTS1 MAD1L1
MAMLD1 MARCOL MCTP2 MEDAG MIDN MON1A MRC2 MRGPRF MYADM MYH9 MYL6 MYO9B NAMPT NAV3 NCS1 NEK6 NEURL1 NFATC1 NFKB2 NGFR NHSL2 NIBAN2 NOLC1 NOTCH1 NOTCH3
NOVA1 NPPC NR4A1 NR4A3 NRP1 NRP2 NXN OAF ODF2 OLFM2 OSMR P3H1 PAK3 PAM16 PCBP3 PCOLCE PDE10A PDGFRB PECAM1 PENK PFDN2 PGF PIEZO2 PIK3C2B PIM1
PIP5K1C PKDCC PKNOX2 PLA2G2A PLAU PLAUR PLCG2 PLEKHA4 PLEKHG3 PLK2 PLK3 PLTP PLXND1 PML POR PPARG PPARGC1B PRICKLE1 PTGFR PTGIR PTGIS PTGS1 PTPA RAI14 RASD1
RBM47 RELB RET RNF122 RNF152 ROBO3 ROR2 RRBP1 RUNX1 S100A4 S100A6 SAMD11 SCAMP5 SELENBP1 SEMA4A SEMA4B SEPTIN9 SERPINE1 SERPINE2 SH2D2A SH3BP2 SH3PXD2A SLC17A9 SLC2A14 SLC2A3
SLC7A1 SLCO2B1 SLIT3 SOCS3 SOCS5 SORCS2 SOX4 SPACA6 SPON1 SREBF1 ST3GAL2 ST3GAL5 ST6GAL2 STAT3 STEAP4 STIP1 STK10 STK40 SULF2 SYK SYN3 SYNJ2 SYNPO SYT7 TANGO2
TEAD4 TGFB1 TGFB3 TGFBI THBS1 THBS2 TIMP3 TLL1 TMED3 TMEM106A TMEM217 TMEM217B TMEM39B TMEM51 TMSB4X TNC TNFAIP2 TNFAIP6 TNFAIP8 TNFRSF12A TP53I11 TPM4 TRIB1 TRIM47 TSPAN11
TTYH2 TUBB TVP23A UBASH3B UNC5B UPP1 VASP VAV2 VDR VMP1 WWTR1 ZFHX4 ZFP36 ZFTA ZNF385A ZNF423 ZNF703

Study: PMC9528698
